Organism: Homo sapiens
Source: LncTarD

Negatively regulated targets (1):
- MEG3 (maternally expressed 3): Hepatocellular carcinoma, epithelial to mesenchymal transition(-); PMID 31003765

Regulator (lncRNA or gene): PKM (pyruvate kinase M1/2)
